MAFF HEPG2 HG19
Homo sapiens, ChEA3, ENCODE ChIP-seq library

Content: genes bound by the factor in one ENCODE ChIP-seq experiment

Putative targets (1838):
A2M, AAAS, AADAT, AAGAB, AANAT, ABCA11P, ABCB6, ABCB8, ABCC5, ABCF2, ABHD10, ABHD2, ABHD5, ABI1, ABLIM3, ABT1, ACAD10, ACADSB, ACADVL, ACBD3, ACBD5, ACBD6, ACER2, ACLY, ACOT1,
ACOT13, ACSM5, ACTB, ACTRT3, ACY1, ADAM17, ADAT1, ADAT2, ADGRE1, ADM, ADO, ADPRS, AFMID, AFTPH, AGAP2-AS1, AGT, AIFM2, AIMP2, AJUBA, AKR1A1, AKT1S1, ALDH4A1, ALG1, ALG3, ALYREF,
AMACR, AMBP, AMBRA1, AMD1, AMN1, ANAPC10, ANAPC11, ANAPC16, ANAPC2, ANKMY2, ANKRA2, ANKRD12, ANKRD13C, ANKRD40, ANKRD49, ANKZF1, ANO8, ANXA2P2, AP1G1, AP2B1, AP2S1, AP3M1, AP4E1, APBB1IP, APC,
APEH, APOA1, APOB, APOBEC3A, APOH, APOL1, APOOL, AQR, AREL1, ARF1, ARF4, ARFGAP1, ARFIP1, ARFIP2, ARFRP1, ARHGAP18, ARHGAP19, ARHGAP19-SLIT1, ARHGEF9, ARL15, ARL6IP1, ARMC1, ARMCX3, ARNT, ARPC1A,
ARPC3, ARPC5, ARSK, ARV1, ASH2L, ASL, ASNSD1, ATF6, ATF6B, ATF7, ATF7IP2, ATG16L1, ATG4B, ATG4C, ATG5, ATIC, ATL2, ATM, ATP5F1B, ATP5F1D, ATP5IF1, ATP5ME, ATP5MF, ATP5MF-PTCD1, ATP5MK,
ATP5PD, ATP6V0D1, ATP6V0E2, ATP6V1G1, ATP6V1G2, ATR, AUP1, AURKAIP1, AZGP1, BAG4, BATF2, BBS10, BCAS2, BCCIP, BCKDK, BCL2L1, BCL2L2, BCL2L2-PABPN1, BCL6, BCL9, BDH1, BDNF-AS, BDP1, BIRC3, BIRC6,
BLOC1S3, BLTP3A, BLZF1, BMS1P4, BNIP1, BOLA1, BPGM, BPIFB2, BRAP, BRCA1, BRD3OS, BRF2, BRMS1L, BSG, BTD, BTG1, BTN3A1, BTN3A2, BTRC, BUB1, BUB3, BUD31, C1D, C1QC, C1S,
C2CD5, C3AR1, C4BPB, C8B, CAB39L, CADM1, CALCOCO2, CALM2, CALU, CAMLG, CAPNS1, CARD8-AS1, CASP9, CASS4, CAT, CATSPERG, CBLL1, CBR4, CC2D1A, CCDC12, CCDC142, CCDC15, CCDC150, CCDC163, CCDC167,
CCDC191, CCDC28A, CCDC51, CCDC61, CCDC86, CCDC87, CCDC88A, CCDC90B, CCN2, CCNA2, CCNC, CCND1, CCNJ, CCS, CCT4, CCT8, CD164, CD2BP2, CD68, CD8A, CDC23, CDC25C, CDC26, CDC27, CDC40,
CDC42, CDC73, CDK11A, CDK11B, CDK5RAP1, CDK7, CDKAL1, CDKN1B, CDR2L, CDS2, CEBPZ, CENPL, CENPO, CENPQ, CENPW, CEP135, CEP152, CEP164, CEP20, CEP250, CEP290, CEP57, CEP68, CEP78, CETN3,
CGRRF1, CHCHD1, CHCHD5, CHCHD7, CHD1L, CHD6, CHD8, CHMP3, CHMP5, CHPF, CHTF8, CHTOP, CIAO2A, CIAO3, CIMAP1C, CIRBP, CISD1, CITED2, CKAP2L, CLASP2, CLDND1, CLEC16A, CLEC7A, CLINT1, CLK1,
CLPB, CLTC, CLU, CMA1, CNDP2, CNOT2, CNOT7, CNST, COA4, COA5, COASY, COG7, COG8, COIL, COMMD2, COMMD7, COMMD9, COPE, COPS2, COPS3, COPS4, COPS5, COPS7A, COPS7B, COQ10A,
COQ4, COQ5, COX16, COX19, COX6B1, COX7C, COX8A, COXFA4, CP, CPNE1, CPSF1, CPSF2, CRBN, CREB1, CREB3L3, CRELD1, CRTC2, CRYAA, CRYGA, CRYGS, CSDE1, CSE1L, CSNK1G1, CSNK2A1, CSTF1,
CSTF2, CSTF3, CTPS2, CUEDC2, CUL2, CUL3, CUL4A, CUL7, CUTA, CUTC, CWF19L1, CXCL8, CYB5D2, CYB5R4, CYP4F11, CYP51A1, DAAM1, DAP3, DBF4, DCAF10, DCAF11, DCAF12, DCDC1, DCP1A, DCP1B,
DCTN3, DCTN5, DCTN6, DDA1, DDC, DDX18, DDX19A, DDX23, DDX24, DDX27, DDX39A, DDX5, DDX55, DEF6, DEFB115, DENR, DGUOK, DHODH, DHRS1, DHRS2, DHX36, DHX38, DHX9, DIDO1, DLX1,
DMAP1, DNAAF11, DNAI4, DNAI7, DNAJC17, DNAJC19, DNAJC2, DNAJC24, DNAJC25, DNAJC25-GNG10, DNAJC27, DNAJC27-AS1, DNMT3A, DNTTIP1, DNTTIP2, DPAGT1, DPH2, DPH3, DPY19L4, DQX1, DRC12, DSE, DST, DTD1, DUS1L,
DUS2, DUSP1, DUSP11, DUSP12, DUSP13B, DYM, DYNC2I2, DYNLL1, DYNLT1, EAF2, EARS2, EBP, ECD, ECE2, ECHDC1, EDC3, EDEM2, EEF1B2, EEF2, EFCAB7, EFHC1, EFNA1, EHD1, EID2B, EIF1,
EIF1AD, EIF1AY, EIF2B1, EIF2B3, EIF2S2, EIF3E, EIF3G, EIF3H, EIF3L, EIF4A3, EIF4B, EIF4E2, EIF5B, EIF6, ELF3, ELL2, ELMOD3, ELOVL3, ELP3, ELP4, EMG1, ENO1, ENTPD6, EPB41L4A-AS1, EPC1,
EPDR1, EPRS1, EPSTI1, ERCC5, ERI2, ERLIN2, ERP29, ESCO1, ESF1, ETFA, ETFB, ETFDH, ETFRF1, ETV1, EWSR1, EXD2, EXO1, EXOC1, EXOC2, EXOC6B, EXOC8, EXOSC10, EXOSC3, EXOSC8, EXOSC9,
EXT1, F10, F11, F11R, F2, FAABTP, FABP1, FADS1, FAF1, FAHD2A, FAM110A, FAM114A2, FAM120AOS, FAM133B, FAM186A, FAM47E-STBD1, FAM8A1, FANCL, FARS2, FASTKD1, FASTKD5, FBXL12, FBXL9P, FBXO22, FBXO5,
FCF1, FDX2, FEM1B, FEN1, FERMT1, FGF20, FGFR1OP2, FGG, FGGY, FHIT, FITM2, FKBPL, FLRT3, FNTB, FOSL2, FOXRED2, FRG1, FSIP1, FTH1, FTL, FTO, FUCA1, FUCA2, FUS, FZD1,
G2E3, GABRR3, GADD45A, GADD45B, GAK, GALE, GALM, GALNT4, GAR1, GARIN2, GART, GAS5, GATC, GBF1, GCA, GCC2, GCDH, GCLM, GCNT3, GDAP2, GEMIN8P4, GFM1, GGA2, GGCT, GGCX,
GGPS1, GIGYF2, GIN1, GINS3, GIT2, GJA1, GLA, GLB1L, GLO1, GLRX, GM2A, GMCL1, GMPPA, GNPDA1, GNS, GOLGA2, GOLGA4, GOLGB1, GOLPH3, GOLT1A, GOLT1B, GORAB, GOT1, GOT2, GP5,
GPALPP1, GPATCH11, GPATCH2, GPCPD1, GPKOW, GPR19, GPR39, GPX2, GPX3, GPX4, GRN, GRPEL1, GRWD1, GSR, GSS, GSTT1, GTF2E1, GTF2H1, GTF2H3, GTF3C3, GTPBP10, GTPBP3, GTPBP4, H1-10, H1-10-AS1,
H2AC15, H2AC17, H2AC2P, H2AC7, H2AC8, H2BC10, H3-3B, H3C10, H3C3, H3C4, H4C16, H4C2, H4C4, H4C8, HACL1, HARS1, HARS2, HASPIN, HAUS8, HCAR3, HCFC1R1, HDAC3, HELQ, HERC1, HEXIM1,
HIC1, HIF1A, HIGD2A, HINFP, HLA-E, HM13, HMG20A, HMGCS1, HMGXB3, HMGXB4, HMOX1, HNMT, HNRNPA1, HNRNPA1P10, HNRNPH1, HNRNPH2, HNRNPH3, HNRNPUL1, HPD, HPS4, HSD17B12, HSD17B2, HSD3B7, HSP90B1, HSPA5,
HSPA9, HSPD1, HUWE1, HYAL3, IARS1, ID1, IDE, IDI1, IER2, IER3, IER3IP1, IFI27L1, IFI35, IFIT1, IFRD1, IFT122, IFT172, IFT20, IFT56, IGFALS, IGHMBP2, IK, IKZF5, INCENP, ING1,
INKA2, INO80B, INO80B-WBP1, INO80C, INPP5B, INTS13, INTS5, INVS, IP6K2, IPO4, IQCH, IRAG1-AS1, IRF9, ISG15, ITGAV, ITGB1BP1, ITPA, ITPR1, JMY, JUN, KANSL2, KANSL3, KAT7, KBTBD7, KBTBD8,
KCNJ13, KCNQ1OT1, KCTD11, KCTD16, KCTD20, KCTD5, KDM4A, KIAA1143, KIAA1191, KIF15, KIF20B, KIF2C, KIF3B, KIZ, KLC1, KLHDC2, KLHDC3, KLHL15, KLHL25, KLHL28, KLHL7, KPNA2, KPNA6, KPNB1, KPTN,
KRAS, KRT10, KRT8, KRTCAP2, KTI12, KY, LACC1, LACTB, LACTB2, LAMP2, LAPTM4A, LARP4, LARS1, LARS2, LAS1L, LBR, LDHA, LDHD, LDLR, LENG1, LENG9, LEO1, LEPROTL1, LGALS3BP, LGALS8-AS1,
LGMN, LHFPL5, LIG3, LIN37, LIN7C, LINC-PINT, LINC00313, LINC00410, LINC00488, LINS1, LMO4, LMTK2, LPAR6, LPXN, LRRC27, LRRC61, LRRC8B, LRSAM1, LRTOMT, LSG1, LSM1, LSM3, LSM6, LUZP1, LY96,
LYAR, LYSMD1, LYVE1, LZTR1, MAEA, MAGEF1, MAGEH1, MAGOHB, MAK16, MAP1LC3B, MAP2K2, MAP2K3, MAPK1IP1L, MAPRE3, MARCHF7, MARS1, MAT2A, MBIP, MBL2, MBNL2, MCM8, MCPH1, MCRS1, MCTS1, MDM4,
MDP1, MED23, MED27, MED29, MED31, MED4, MED8, METAP1D, METTL3, METTL5, METTL9, MFAP1, MFAP3, MFN1, MFSD8, MGST1, MGST3, MIA2, MIEF2, MIER1, MIIP, MINDY1, MIR106A, MIR148A, MIR1538,
MIR17, MIR2110, MIR2117, MIR3175, MIR3178, MIR3193, MIR320A, MIR3616, MIR3649, MIR3652, MIR3655, MIR3678, MIR4437, MIR4442, MIR4519, MIR4522, MIR4719, MIR4738, MIR521-2, MIR554, MIR93, MIS18BP1, MMAB, MMACHC, MMP13,
MMP14, MMP9, MMUT, MNS1, MOB1A, MOK, MPHOSPH6, MPV17, MRE11, MRFAP1L1, MRPL17, MRPL19, MRPL21, MRPL24, MRPL28, MRPL3, MRPL30, MRPL35, MRPL39, MRPL40, MRPL44, MRPL47, MRPL52, MRPL53, MRPS10,
MRPS11, MRPS14, MRPS17, MRPS18C, MRPS22, MRPS23, MRPS24, MRPS27, MRPS31, MRPS33, MRPS35, MRPS7, MRS2, MSH2, MST1, MST1P2, MT1X, MT2A, MTARC2, MTERF4, MTF2, MTFR1, MTHFD1, MTHFSD, MTIF2,
MTMR2, MTMR9, MTO1, MX1, MYH7B, MYH8, MYL6, MYLIP, N4BP2L2, NAA20, NAA25, NAA80, NABP2, NADK2, NAF1, NAGA, NAP1L4, NARS1, NARS2, NBAS, NBR1, NBR2, NCAM1, NCAPH2, NCOA3,
NDC1, NDST2, NDUFA12, NDUFA2, NDUFA6, NDUFA7, NDUFAB1, NDUFAF4, NDUFB4, NDUFB5, NDUFB6, NDUFB9, NDUFS4, NDUFS5, NECAP1, NET1, NEU4, NEURL2, NFAT5, NFKBIL1, NFXL1, NGLY1, NIBAN2, NIFK, NIT1,
NKIRAS1, NMD3, NME6, NME7, NMI, NMRAL2P, NMT1, NOA1, NOL10, NOL11, NOL7, NOL8, NOP10, NOP56, NOP58, NPM1, NPSR1-AS1, NR2C1, NRDC, NSG2, NSL1, NSMCE1, NSMCE2, NSMCE3, NSRP1,
NSUN3, NSUN6, NT5DC1, NUBP1, NUBP2, NUCB2, NUCLEOLIN, NUDCD1, NUDCD2, NUDCD3, NUDT5, NUF2, NUFIP1, NUFIP2, NUP133, NUP214, NUP42, NUP43, NUP85, NWD1, NXF1, OAS1, ODAD4, OMA1, OPA1,
OR10X1, OR51B2, ORC3, OS9, OSBP, OTUD3, OTUD7B, OVCA2, OXNAD1, P2RY12, P3H1, P4HA1, PA2G4, PABIR3, PABPC1, PAFAH2, PAICS, PAIP2, PALB2, PALMD, PAPOLA, PARD6B, PARK7, PARL, PARN,
PBK, PCBP1-AS1, PCCA, PCCB, PCDH15, PCID2, PCNA, PCSK4, PCYT1A, PDP2, PDRG1, PEMT, PET117, PEX11A, PEX14, PEX16, PEX3, PFDN2, PFDN4, PGBD4, PHACTR4, PHAX, PHB2, PHOSPHO2, PHTF2,
PI4KA, PI4KB, PIBF1, PIGF, PIGL, PIH1D1, PIM2, PITRM1, PKIB, PLA2G6, PLAA, PLAAT4, PLCXD2, PLEKHA8, PLK3, PLPBP, PLPP6, PMM1, PMM2, PNKD, PNN, PNP, PNRC1, PNRC2, POC1A,
POC1B, POC1B-GALNT4, POLD3, POLK, POLR1C, POLR1F, POLR2C, POLR2K, POLR3C, POLR3D, POLR3F, POLRMT, POMT1, POP4, POP5, POR, PPFIBP1, PPIB, PPIH, PPM1K, PPME1, PPP1R12B, PPP1R13L, PPP1R15A, PPP1R35,
PPP1R8, PPP2R1A, PPP2R5E, PPWD1, PRC1, PRDM10, PRDM9, PREB, PRECSIT, PRELID2, PRKAB1, PRKAB2, PRNP, PROC, PROS1, PRPF18, PRPF19, PRPF4, PRPF40A, PRPF6, PRPSAP2, PRXL2B, PSAP, PSMA2, PSMA5,
PSMA6, PSMA7, PSMB4, PSMB6, PSMB7, PSMC1, PSMC4, PSMD1, PSMD4, PSMD5, PSMD6, PSMD7, PSME1, PSME3, PSMG4, PSTK, PTCD1, PTCD2, PTDSS2, PTGR2, PTP4A1, PTPN1, PTPN18, PTPN23, PTRH2,
PUM3, PURA, PURPL, PXT1, PYCR2, PYROXD2, QTRT2, RAB18, RAB1A, RAB30, RAB39B, RAB3C, RAB40C, RAB5A, RAB6A, RABAC1, RABGGTB, RABL3, RAD23A, RAD51C, RAD9A, RAF1, RALY, RANBP10, RANBP2,
RAPGEF6, RASA1, RASAL2, RBKS, RBM12, RBM12B, RBM18, RBM19, RBM28, RBM3, RBM4, RBM43, RBM45, RBM48, RBM8A, RBMXL3, RBSN, RCC1L, RDH14, RECQL5, RELCH, RELL2, REPS1, RETSAT, REXO2,
RFC4, RFC5, RHBDD3, RHEB, RHOB, RHOJ, RIF1, RINT1, RMND1, RND1, RNF11, RNF123, RNF141, RNF146, RNF6, RNF7, RNF8, RNFT2, RNU11, RNU12, ROR1, RPE, RPL10A, RPL11, RPL12,
RPL13A, RPL13AP5, RPL19, RPL22, RPL24, RPL26, RPL27, RPL34, RPL35A, RPL36, RPL36AL, RPL37, RPL41, RPL5, RPL7L1, RPL9, RPLP0, RPLP2, RPN1, RPN2, RPP14, RPPH1, RPS15, RPS16, RPS19,
RPS2, RPS20, RPS26, RPS27, RPS27L, RPS28, RPS29, RPS3A, RPS4X, RPS5, RPS6, RPS6KB2, RPS7, RPS9, RPTOR, RPUSD2, RPUSD3, RRM1, RRN3, RRP15, RRP36, RSF1, RSL24D1, RSPH3, RSRC2,
RTCA, RTN3, RTN4, S100A13, S100P, S100PBP, SACK1D, SAFB2, SAP30BP, SAR1B, SARAF, SARDH, SARNP, SCAMP3, SCAND2P, SCD, SCNM1, SCO1, SDCBP2, SDCCAG8, SDHAF1, SDHC, SDHD, SDR39U1, SEC14L1,
SEC16B, SEC22B, SEC23IP, SEC24D, SEC61B, SEC61G, SECISBP2L, SEL1L, SELENOK, SELENOW, SEM1, SEMA7A, SEPSECS, SEPTIN7, SEPTIN7P2, SEPTIN7P9, SERINC1, SERINC3, SERP1, SERPINA10, SERPINA11, SERPINA5, SERPINB1, SERPINC1, SERPIND1,
SERPINF1, SERPINI1, SERTAD1, SERTAD3, SETD1A, SETDB1, SF1, SF3A2, SF3A3, SF3B1, SF3B2, SF3B3, SF3B5, SFPQ, SFR1, SFT2D1, SGO2, SGPP1, SHARPIN, SHC1, SIKE1, SINHCAF, SIRT2, SIRT4, SKA1,
SKA2, SKA3, SKIC3, SLC15A4, SLC1A4, SLC22A11, SLC25A19, SLC25A30, SLC25A32, SLC25A36, SLC25A39, SLC25A4, SLC25A44, SLC25A46, SLC25A51, SLC25A53, SLC26A1, SLC28A1, SLC30A5, SLC30A6, SLC30A7, SLC33A1, SLC35A3, SLC35B4, SLC38A12,
SLC38A6, SLC39A11, SLC3A2, SLC45A4, SLC60A2, SLC67A2, SLC7A11, SMAD5-AS1, SMAD6, SMAP1, SMARCA5, SMARCAD1, SMARCAL1, SMARCD2, SMG7-AS1, SNAPC1, SNAPC3, SNHG1, SNHG10, SNHG11, SNHG20, SNHG8, SNHG9, SNORA65, SNORA70B,
SNORA8, SNORD12B, SNORD17, SNORD19B, SNORD36B, SNORD4B, SNORD65, SNORD71, SNRNP200, SNRNP40, SNRPB, SNRPB2, SNRPD1, SNRPD2, SNRPG, SNU13, SNX10, SNX5, SORBS1, SP140L, SPAG1, SPAG16, SPAG5, SPAG5-AS1, SPATA13,
SPATA41, SPCS2, SPEF1, SPG11, SPHK2, SPOP, SPRY1, SPRY4, SPTA1, SRC, SRF, SRFBP1, SRRD, SRRM2, SRRM3, SRRT, SRSF3, SRSF4, SRSF7, SRSF9, SS18L2, SSB, SSBP1, SSNA1, SSR1,
SSR2, ST7-AS1, STAG1, STARD3NL, STARD7, STBD1, STEAP2, STK16, STRADA, STX12, STXBP3, STYK1, SULT2A1, SUMF1, SUMF2, SUPT16H, SUPT20H, SUPT3H, SUPT4H1, SUPT5H, SUPT7L, SURF6, SWI5, SWSAP1, SYDE2,
SYMPK, SYNCRIP, SYNGR4, SYNRG, SYP, SYS1, SYS1-DBNDD2, SYT2, SYTL1, SZT2, TADA1, TAF1A, TAF1B, TAF5, TAFA2, TARDBP, TATDN1, TATDN3, TBC1D14, TBC1D19, TBC1D22A, TBCE, TBX2, TCAF1, TCEANC,
TCF12, TCTA, TCTN3, TDG, TF, TFB2M, TFIP11, TFPT, TFRC, TGDS, THADA, THAP1, THAP9, THOC1, THPO, THRAP3, THSD1P1, THUMPD1, TIAL1, TIMM10B, TIMM8B, TIMMDC1, TIPIN, TJP1, TK1,
TLE3, TM9SF4, TMBIM4, TMBIM6, TMC7, TMCO2, TMEM101, TMEM102, TMEM106B, TMEM116, TMEM123, TMEM14A, TMEM14C, TMEM150B, TMEM161A, TMEM167B, TMEM175, TMEM18, TMEM184C, TMEM208, TMEM209, TMEM33, TMEM41A, TMEM53, TMEM74B,
TMEM9, TNFAIP1, TNFRSF10A, TNFRSF10D, TNPO3, TNS1, TOMM20, TOMM5, TOP1, TOR1A, TOR3A, TOX4, TP53, TP53INP1, TP53INP2, TPCN1, TPD52L1, TPD52L2, TPK1, TPP1, TPST1, TPX2, TRA2B, TRAF3IP2-AS1, TRAFD1,
TRAK2, TRAPPC12, TRAPPC2B, TRAPPC8, TREX1, TRIAP1, TRIB1, TRIM24, TRIM25, TRIM44, TRIM5, TRIM56, TRIP4, TRMT1, TRMT10C, TRMT5, TRMT61B, TRNP1, TRNT1, TROAP, TRUB1, TRUB2, TSC1, TSGA10, TSHZ1,
TSHZ2, TSLIG3A, TSNAX, TSNAX-DISC1, TSPAN4, TSPYL1, TTC14, TTC17, TTC28-AS1, TTC32, TTC4, TTC5, TTK, TTLL5, TUBB3, TUBB4B, TUBD1, TUBG1, TUBGCP5, TUFM, TULP3, TUSC2, TUT1, TVP23B, TXNDC11,
TXNDC16, TXNL1, TYK2, TYSND1, U2SURP, UBC, UBE2A, UBE2B, UBE2D2, UBE2F, UBE2F-SCLY, UBE2I, UBE2J1, UBE2L6, UBE2O, UBE2V1, UBE2Z, UBE4A, UBFD1, UBL7, UBOX5, UBQLN1, UBXN4, UGDH, UGT2B4,
UGT2B7, UIMC1, ULK4, UMPS, UNC50, UNC79, UPF3B, UPP1, UQCRB, UQCRC1, UQCRQ, URB2, URM1, USH1C, USP36, USP39, UTP15, UTP20, UTP25, UTP4, UVRAG, VAC14, VAMP1, VCP, VEZT,
VMP1, VNN1, VPS11, VPS18, VPS26C, VPS29, VPS33B, VPS36, VPS37A, VPS39, VPS41, VPS4B, VPS50, VPS53, VPS72, VRK1, VRK2, VSNL1, VTN, VTRNA1-1, VTRNA1-2, VTRNA1-3, WASHC5, WASL, WDPCP,
WDR13, WDR25, WDR27, WDR3, WDR44, WDR45B, WDR7, WDR73, WDR82, WDR93, WFDC3, WRNIP1, WSB1, WTAP, WWOX, XPC, XPOT, XRCC4, XRCC5, XRCC6, XRRA1, XTBD1, YIPF3, YME1L1, YTHDC1,
YTHDC2, YTHDF2, YY1AP1, ZAP70, ZBED3, ZBTB3, ZBTB4, ZBTB40, ZBTB49, ZC3H10, ZC3H11A, ZC3H12D, ZC3H3, ZCCHC4, ZFAND2B, ZFP1, ZFP2, ZFP30, ZFYVE1, ZKSCAN1, ZKSCAN3, ZKSCAN8, ZMYM5, ZNF12, ZNF136,
ZNF14, ZNF143, ZNF148, ZNF155, ZNF184, ZNF211, ZNF223, ZNF226, ZNF227, ZNF233, ZNF260, ZNF277, ZNF280C, ZNF284, ZNF3, ZNF30, ZNF300, ZNF304, ZNF317, ZNF335, ZNF337, ZNF33A, ZNF33B, ZNF350, ZNF37A,
ZNF37BP, ZNF391, ZNF407, ZNF410, ZNF414, ZNF417, ZNF426, ZNF44, ZNF440, ZNF443, ZNF460, ZNF461, ZNF490, ZNF501, ZNF526, ZNF547, ZNF548, ZNF549, ZNF556, ZNF558, ZNF562, ZNF569, ZNF572, ZNF576, ZNF585A,
ZNF614, ZNF615, ZNF616, ZNF619, ZNF620, ZNF622, ZNF625, ZNF625-ZNF20, ZNF626, ZNF629, ZNF644, ZNF649, ZNF660, ZNF669, ZNF678, ZNF689, ZNF691, ZNF711, ZNF714, ZNF737, ZNF747, ZNF764, ZNF77, ZNF781, ZNF783,
ZNF862, ZNF883, ZNHIT3, ZNHIT6, ZNRF2, ZSCAN12, ZSCAN16, ZSCAN9, ZSWIM1, ZSWIM3, ZSWIM7, ZW10, ZWILCH
